Set: glycoside metabolic process
Species: Homo sapiens
Database: Harmonizome dataset GO Biological Process Annotations 2025
Description: The chemical reactions and pathways involving glycosides, compounds in which a glycosyl group is substituted into a hydroxyl, thiol or selenol group in another compound. (Gene Ontology, GO_0016137)
Link: http://amigo.geneontology.org/amigo/term/GO:0016137
Set type: biological process
Association: gene-biological process associations from curated gene annotations
Measurement: association by literature curation

Genes (16):
- AKR1A1 (aldo-keto reductase family 1 member A1)
- AKR1B1 (aldo-keto reductase family 1 member B)
- AKR1B10 (aldo-keto reductase family 1 member B10)
- AKR1C1 (aldo-keto reductase family 1 member C1)
- AKR1C2 (aldo-keto reductase family 1 member C2)
- AKR1C3 (aldo-keto reductase family 1 member C3)
- AKR1C4 (aldo-keto reductase family 1 member C4)
- AKR7A2 (aldo-keto reductase family 7 member A2)
- CBR4 (carbonyl reductase 4)
- FUCA1 (alpha-L-fucosidase 1)
- FUCA2 (alpha-L-fucosidase 2)
- GBA2 (glucosylceramidase beta 2)
- GBA3 (glucosylceramidase beta 3 (gene/pseudogene))
- NAGA (alpha-N-acetylgalactosaminidase)
- NAT8 (N-acetyltransferase 8 (putative))
- SULT1C4 (sulfotransferase family 1C member 4)
